# PBX3 human tf ARCHS4 coexpression

Organism: Homo sapiens
Source: Enrichr library ARCHS4 TFs Coexp
Set type: genes whose expression correlates most with the named gene across public RNA-seq samples
Resource: http://amp.pharm.mssm.edu/archs4

Genes (299):
AASDHPPT ABI2 AC007559.1 ACTL6B ACTR10 ACVR2A ADGRB3 ADGRL3 APBA2 APLP1 ARHGAP24 ARK2C ARMH4 ASXL3 ATAT1 ATCAY ATF7IP ATP8A1 ATXN10 ATXN2 AUTS2 BAZ2B BEND5 BEX1 BEX2
BICD1 BLCAP C12orf71 C14orf132 C18orf32 C2orf80 C8orf89 CA10 CACNA2D1 CALB2 CASD1 CCDC184 CCDC90B CCNI CD200 CD24 CDH2 CDH8 CDK5R1 CELF3 CELF5 CEP170 CERS5 CHL1 CNTN5
CNTNAP5 CRMP1 CSMD3 CSRNP3 CTNNA2 CXADR DACH1 DCAF12L2 DCC DCLK1 DCLK2 DIRC3 DISP3 DNER DOK5 DPF1 DPP10 DPYSL3 DPYSL4 DPYSL5 DRAXIN DTD1 EBF1 EBF2 EBF3
EIF1B ELAVL2 ELMOD1 ENO2 ENOX1 EPB41L1 ERV3-1 ESYT3 FAM117B FAM13C FER FEZ1 FNBP1L FOXP2 FSTL5 FZD3 GDAP1 GDAP1L1 GET1 GFRA1 GNG2 GNG3 GPC2 GPR21 GREB1L
GRIK1 GRIK2 GSTA4 H3-3A HDAC2 HNRNPDL HS3ST5 HSD11B1L HSDL1 IGFBPL1 INA ING4 INSM1 JPT1 KALRN KAT8 KDM5B KHDRBS2 KIAA1958 KIDINS220 KIF3A KIFAP3 KLC1 KLHL1 KLHL13
KLHL7 KLHL9 LIN7A LMO1 LMX1B LRRC49 LRRC55 LRRC7 LRRTM2 MACROH2A2 MAGED1 MAGED4 MAGED4B MAGI1 MAGI2 MAP1B MAP2 MAP6 MAPK10 MAPK8 MARCKSL1 MATCAP1 MC4R MLLT11 MORN4
MPP2 MRGBP MSANTD3-TMEFF1 MVB12B MYEF2 MYT1 NAP1L3 NCAM1 NDFIP1 NEFL NGRN NKAIN1 NMBR NME7 NREP NSG2 P2RX3 PAFAH1B3 PAK3 PAK5 PAM PCBP4 PCDH10 PCDHA2 PCDHB2
PCDHB7 PCDHGB6 PCDHGB7 PEG10 PGAP1 PGBD4P3 PGM2L1 PIK3R3 PJA2 PKIA PLPPR2 PLPPR5 PNMA1 PNMA8A POU3F2 POU3F3 POU3F4 POU4F2 PPM1E PRSS12 PTPRD PTPRG RAB3C RALGPS1 RALYL
RBFOX2 RCN2 REEP1 RFK RGMB ROBO1 ROBO3 RP1-161N10.1 RP11-275F13.3 RP11-382A20.3 RP11-434D12.1 RP11-494K3.2 RP11-546B8.6 RP11-54D18.2 RP3-403A15.5 RPL7AP15 RTN1 RUFY3 SAMD14 SANBR SARAF SBK1 SCHIP1 SCN3A SCN3B
SEC61A2 SERINC1 SERTAD4 SESTD1 SGCE SGIP1 SLC16A14 SLC17A6 SLC35E2B SLC36A4 SLITRK1 SMIM18 SRMP2 SSBP2 ST8SIA2 STMN1 STMN2 STMN4 STOX2 SVOP TAGLN3 TCAF1 TCEAL7 TDRP TENM1
TENM3 TERF1P3 TERF2IP TFAP2B TIA1 TMEFF1 TMEFF2 TMEM163 TMEM169 TMEM178B TMEM35A TMSB15A TOX TRIB2 TRIM2 TRIM36 TRIM67 TTC3 TUBA1A TUBB2A TUBB2B TUBB3 TUSC3 UBE2E3 UBE2V2
UCHL1 USP11 VEZT VWC2 WDR47 XPR1 YWHAQ ZC2HC1A ZCCHC12 ZFHX4 ZFP1 ZFP14 ZMAT4 ZNF25 ZNF260 ZNF300 ZNF33A ZNF382 ZNF521 ZNF529 ZNF663P ZNF81 ZNF821 ZNF833P
